# peptidase activator activity

Organism: Candida albicans SC5314
Source: Gene Ontology annotations
Aspect: molecular function
Evidence codes: IBA biological aspect of ancestor

Binds to and increases the activity of a peptidase.

Genes annotated directly (1):
- BLM3 (Blm3p): enables, IBA

Further genes annotated to more specific terms (2):
- RPN13
- CAALFM_CR00110WA (uncharacterized protein)

Identifier: GO:0016504
Parent terms: is a enzyme activator activity; is a peptidase regulator activity
Child terms with annotated genes: deubiquitinase activator activity (1); endopeptidase activator activity (1)
